Compound: SB-211743
Species: Homo sapiens
Database: Probes & Drugs

Targets (4):
- MAPK11 (mitogen-activated protein kinase 11): biochemical pActivity 4.19
- MAPK12 (mitogen-activated protein kinase 12): biochemical pActivity 4.19
- MAPK13 (mitogen-activated protein kinase 13): biochemical pActivity 4.19
- MAPK14 (mitogen-activated protein kinase 14): biochemical pActivity 4.19
